Organism: Arabidopsis thaliana
Source: Gene Ontology annotations
Aspect: molecular function
Evidence codes: IEA electronic annotation

Genes annotated directly (2):
- AT1G72090: enables, IEA
- AT4G36390: enables, IEA

GO term: methylthiotransferase activity
Catalysis of the addition of a methylthioether group (-SCH3) to a nucleic acid or protein acceptor.
Identifier: GO:0035596
Synonyms: MTTase
Parent terms: is a alkylthioltransferase activity
Child terms with annotated genes: tRNA-2-methylthio-N(6)-dimethylallyladenosine(37) synthase activity (1); tRNA (N(6)-L-threonylcarbamoyladenosine(37)-C(2))-methylthiotransferase activity (1)
